Gene list: tinea nigra
Species: Homo sapiens
Database: Harmonizome dataset DISEASES Text-mining Gene-Disease Association Evidence Scores
Description: A superficial mycosis that is a superficial fungal infection of the skin characterized by brown to black macules which usually occur on the palmar aspects of hands and occasionally the plantar and other surfaces of the skin, caused by Hortaea werneckii, which is a common saprophytic fungus believed to occur in soil, compost, humus and on wood in humid tropical and sub-tropical regions. (Human Disease Ontology, DOID_8912)
Set type: disease
Association: gene-disease associations from automated text-mining of biomedical literature
Measurement: association by text-mining

Genes (3):
EEF1A1P6, EEF1A1, CSN1S1
